Organism: Homo sapiens
Source: ChEA3 tissue library, adipose
Content: genes co-expressed with the factor in samples of this tissue

Co-expressed genes (300):
CFAP65, WNK3, CEACAM5, AK7, RASAL1, MDH1B, HAUS8, DLGAP3, TMEM40, MAEL, MROH2B, SPEM1, KRT17P5, PYDC1, AIRE, MPO, RPL28, WFDC9, C6orf118, RP11-169K16.8, ZIM2, VWA2, CTD-2026G22.1, RP3-369A17.6, RNF183,
GYPA, RP5-874C20.8, NT5C3AP1, AC002985.3, TCN1, RIBC1, ADGRF2P, EPX, GAL3ST1, AC008074.1, RBM11, RP11-1365D11.1, C8G, GFRA3, CPSF4L, CANX, AQP7P3, PTPN5, RP11-468E2.4, YBX3, YWHABP2, GABRD, NLRP6, CATSPER3, CCDC62,
LYLDT1, SLC8A3, RPS16, AURKC, VASP, SLC4A1AP, DHX40P1, SMIM5, APOBEC3H, ABLIM2, PRRG2, EIF1, FCN3, PMF1-BGLAP, LOC102724594, TBATA, SWSAP1, THRAP3, ATP8B3, TRPC3, ARPC4-TTLL3, RBAK-RBAKDN, CHURC1-FNTB, PABIR3, INMT-MINDY4,
CXCL13, ART5, RPH3A, CCDC163, SH2D2A, TSKS, PLEKHA4, HSF2BP, IFT54, MTMR14, ALDH3A1, LY75-CD302, SAFB, SH2D4B, TMIGD3, RHOA, ATP6V0C, CFAP61, LRRC56, TNNT3, FIP1L1, CCNP, AC002310.11, GOLGA8K, B3GAT1,
DGKG, MORN1, RP11-286N22.8, GMDS, FMNL3, APOC3, RSPO2, SPMIP6, ADAMDEC1, CCDC120, CCDC157, CACNA2D2, SPIN2A, PCGF2, SF3B2, MYH9, KIF19, CASC3, NRIP2, AC074141.1, ZNF396, SKOR1, RAP1A, PSORS1C1, SPA17,
EBF4, LAMC3, CD177, CFAP20DC, MAP7D1, ZBTB49, WFDC1, IGLV8-61, SYS1-DBNDD2, KIF17, GRIK3, VIL1, TMPRSS4, LYPD3, RFT1, MTCL3, DNAH9, BATF, RERE, ANP32B, ZNF852, SMARCC1, P2RY2, TRAF3IP2, CRACDL,
CHD4, TDRD1, SDCBP, NRAP, STX4, SMARCA4, IL12RB2, TP53, ZNF346, AKAP8, RPGR, TLE6, CFAP57, CATSPER2P1, LIPT2, LIX1L, GORASP2, AGMO, ELMO1, ETV7, CCDC47, RP11-578F21.6, DNAAF11, PSME1, CLCN2,
ZNF833P, USP11, ZHX1-C8orf76, FAM161A, ZFP64, S100A2, TTLL10, EPN1, ILKAP, TRAIP, ABC12-47964100C23.1, GGT5, CECR2, TOR1AIP1, PKIG, SAP130, ZSWIM5, ABRAXAS1, LRRC2, WSCD1, SHF, ZNF764, CATIP, ZNF530, TSLIG1,
CDKN3, TTLL4, TMEM39B, MTA3, LENG1, PRPH, KIF5A, RALBP1, CNOT3, NCOR2, PARN, MPP2, IWS1, ZMYND10, PCSK4, S100A6, RNF122, SMAGP, MARK4, IL34, CTD-2583A14.10, PPFIBP2, OIP5, PAPOLG, PPFIA2,
JPH1, CEACAM19, MIER1, GRIK5, SLC4A5, MPP4, DZANK1, KCNQ4, PTK2, ADGRB3, NAE1, CMSS1, TESC, CCDC159, SNAP29, TNS4, RNF214, DDX10, ELL3, COX19, CNNM3, TCOF1, RHOC, PPP2R2A, AMN1,
SCAPER, HUS1, ZFP82, C12orf43, FCHSD2, BMX, ZNF619, GS1-124K5.2, SPEF1, CHAF1B, SLC15A2, PAXIP1, CCDC15, TMEM25, BST2, ZNF554, PITPNM3, APC2, ZNF567, PRCC, TG, TAC1, COP1, MAT2B, ZNF622,
KRT77, SHROOM2, XRCC1, SSRP1, R3HDM1, ZNF221, FGGY, GPRASP3, HDAC8, LRRC23, RBM34, ZFP37, CFAP251, CCDC158, SCLT1, CCNK, ZNF846, SPAG7, FXYD6-FXYD2, ADGRG2, SNIP1, YPEL1, SAAL1, SCNN1G, SPTA1

Transcription factor: TERF2 (telomeric repeat binding factor 2)
